Organism: Homo sapiens
Source: ChEA3 tissue library, lung
Content: genes co-expressed with the factor in samples of this tissue

Co-expressed genes (300):
DKKL1, PES1P2, RPL7P35, ATP5PDP2, GTF2IRD2P1, CKS2, PAK1IP1, NIFK, TIMM8A, LSM5, HMGB3P6, NPM1P34, TGDS, H2AZ1, PTTG1, PRSS3P1, ORC5, MRPL39, CH17-53B9.2, HMGN1P26, SAAL1, HMGN2P25, RP11-642D6.1, RP11-624L12.1, PPIAP13,
CDKN3, RP11-5A11.2, LAGE3, RPS3AP41, ZNF57, AK6, RPP40, CYCS, SLIRP, MRPL35, HYLS1, MTERF3, POGLUT2, C17orf100, METTL5, TASP1, DCUN1D5, PMS2P10, AIMP2, CCDC15, RBM34, MBD3L1, RPP21, SKA3, C11orf98,
PDSS1, RP1-28C20.1, TP53RK, MRPL32, RP11-314A20.1, RP11-829H16.2, NUP35, RP11-77K12.1, YAE1, ZNRD2, MRE11P1, MRPL13, H2AZP4, CHAC2, NOL7, RAN, MRPL50, MRPL15, GNL3LP1, RPL36AP43, RP1-232L24.4, TCN1, NDUFC2-KCTD14, PPIA, KNSTRN,
SNRPG, TIMM21, EIF2S1, RPF2, NDUFB7, NOP16, NDUFB3, PPIH, SSBP1, FDX2, GRPEL1, PSMD12, BOLA3, MRPL58, CCNB1, SNRPC, NUBP1, CDK7, CH17-13I23.3, HSPE1, TOMM5, POLR1F, NME1, BUD31, RP11-488L18.1,
RP1-186E20.1, SNRPD2, ZNF593, RPS10P3, MRPS9, RP11-467L13.4, CBX3, MRPS30, SBDSP1, EXOSC8, ZNF391, RPA3, CBX3P6, PDCD5, CIMIP2C, DNAJC2, TEFM, PRELID1P3, CFAP20, RPL35P2, FANCB, CCDC167, LRR1, MPHOSPH6, RP11-446E24.4,
KLHL7, CTD-2583A14.10, NDUFB6, MRPL19, MRPL52, CLEC4C, PMF1-BGLAP, ANAPC10, TRMT10C, MRPS15, PEX3, MRPL11, GEMIN2, DCAF13, MNAT1, NAA20, RPL7P6, C4orf51, DUSP12, NUP62CL, RPL26L1, TAF11, MRPS22, STEAP1B, DPM1,
MRPL51, TFPT, UQCC3, MRPL18, UTP15, NOP58, RPP38, NDUFAF6, RLIG1, SUCLA2, RRP9, BTF3L4P2, RP11-80H5.5, PSMA7, ETF1P3, RP11-592N21.1, FAM201B, HMGN1P10, ELAC1, MTX2, EEF1E1, RP11-445P17.6, COQ3, CLMB, PTRH2,
PAM16, RPL19P21, RSL1D1, RP11-386M24.4, BCL2L12, EIF3M, ZNF625-ZNF20, NDUFB9, EXOSC3, ALKBH1, KRABD1, RNASEH2A, NTMT1, LSM6, BUD23, BCCIP, PPIAP21, ST20-MTHFS, RPL7P44, C18ORF21, MAD2L1, EBNA1BP2, RP11-646D13.1, PPAT, DCAF13P3,
VCPKMT, UCHL3, NDUFA11, PTS, CIART, CWF19L2, MORN2, YJU2, EEF1AKMT2, TEKT4P2, MRPL22, SHLD1, HSD17B8, RP11-366M4.15, ERCC8, HNRNPA1P45, POLR1C, RP11-240B13.2, NDUFC2, MRPL3, HMGN2P21, DPY19L1P2, UBE2V2P1, AC009299.5, MDH1,
LSM7, CLPB, LSM2, THYN1, RP11-680H20.1, CENPS-CORT, GTF3A, RP11-290D2.5, TMEM126A, PSMB1, CLNS1A, RP11-328C8.2, SNRNP25, CTC-487M23.8, SLC25A51P2, RP11-388M20.7, TXNDC9, RPL36, PSMB3, HMGB1, RIOK2, AP000361.2, VRK1, RP11-52B19.1, AATF,
ABITRAM, RP11-304F15.5, UMPS, MCHR2, STYXL1, SDHAF3, HAUS7, FAM174C, RP11-355O1.7, MAIP1, RP11-83M16.3, ZNF706, QDPR, ZNF280C, RHEBL1, CCNB2, SURF2, CFAP298, GPN1, NHLRC1, POLR2K, MRPS24, NHP2, MRPS18C, RP11-208G20.2,
NUDT1, POC5, LTV1, AQP11, PMS2P6, MKKS, MRPL36, NCOR1P1, NDUFV2, RP11-302F12.2, RP11-270C12.3, ZW10, MRPL34, KRT18P29, PINX1, UNC50, GNG10P1, MRPL21, EMC6, GS1-124K5.7, UQCC2, ARL14, BTF3P2, DEMA1, NR2C2AP

Transcription factor: ZNF77 (zinc finger protein 77)
